Organism: Rattus norvegicus
Source: Rat Genome Database disease ontology annotations
Evidence codes: IDA direct assay; IEP expression pattern; IMP mutant phenotype; ISO sequence orthology

Genes annotated directly (110):
- Abca4 (ATP binding cassette subfamily A member 4): ISO from ClinVar PMID:11017087
- Actn2 (actinin alpha 2): ISO from ClinVar PMID:25741868
- Ahcy (adenosylhomocysteinase): ISO from ClinVar PMID:19177456
- Akt1 (AKT serine/threonine kinase 1): ISO from CTD PMID:18467435
- Als2 (alsin Rho guanine nucleotide exchange factor ALS2): ISO from ClinVar PMID:25741868
- Ampd1 (adenosine monophosphate deaminase 1): ISO from CTD PMID:10996775
- Ap4m1 (adaptor related protein complex 4 subunit mu 1): ISO from ClinVar PMID:17576681
- Apaf1 (apoptotic peptidase activating factor 1): IEP PMID:17029665
- Asah1 (N-acylsphingosine amidohydrolase 1): ISO from ClinVar PMID:24164096
- Atm (ATM serine/threonine kinase): ISO from ClinVar PMID:11889466
- Atp2b3 (ATPase plasma membrane Ca2+ transporting 3): ISO from ClinVar PMID:25741868
- Bicd2 (BICD cargo adaptor 2): ISO from ClinVar PMID:23664116
- Bub1b (BUB1 mitotic checkpoint serine/threonine kinase B): ISO PMID:23792145
- Cast (calpastatin): IEP PMID:28800153
- Cbs (cystathionine beta synthase): ISO from ClinVar PMID:10363126
- Ccng1 (cyclin G1): IEP PMID:14638460
- Cfl1 (cofilin 1): IEP PMID:24711688
- Cftr (CF transmembrane conductance regulator): ISO from ClinVar PMID:11186891
- Chuk (component of inhibitor of nuclear factor kappa B kinase complex): treatment, IMP PMID:18827022
- Cited2 (Cbp/p300 interacting transactivator with ED-rich tail 2): ISO from CTD PMID:19032942
- Col1a2 (collagen type I alpha 2 chain): IEP PMID:17916675
- Col6a2 (collagen type VI alpha 2 chain): ISO from ClinVar PMID:15689448
- Col6a3 (collagen type VI alpha 3 chain): ISO from ClinVar PMID:28492532
- Crhr2 (corticotropin releasing hormone receptor 2): IDA PMID:21235761
- Ctnnb1 (catenin beta 1): ISO from CTD PMID:18467435
- Ctsl (cathepsin L): IEP PMID:16928772
- Dag1 (dystroglycan 1): IEP PMID:12107060
- Des (desmin): ISO from ClinVar PMID:25741868
- Dhtkd1 (dehydrogenase E1 and transketolase domain containing 1): ISO from ClinVar PMID:28492532
- Dmd (dystrophin): IEP PMID:12107060; ISO from ClinVar PMID:25741868
- Dnm2 (dynamin 2): ISO from ClinVar PMID:16227997
- Ecel1 (endothelin converting enzyme-like 1): ISO from ClinVar PMID:28492532
- Endog (endonuclease G): IEP PMID:15650125
- Fa2h (fatty acid 2-hydroxylase): ISO from ClinVar PMID:15337768
- Fabp4 (fatty acid binding protein 4): IEP PMID:14638460
- Fbn1 (fibrillin 1): ISO from ClinVar PMID:25741868
- Fbxo32 (F-box protein 32): IDA PMID:11679633; ISO from CTD PMID:21139329
- Flvcr1 (FLVCR choline and heme transporter 1): ISO from ClinVar PMID:25741868
- Fst (follistatin): ISO from CTD PMID:33034787
- Gars1 (glycyl-tRNA synthetase 1): ISO from ClinVar PMID:25741868
- Gh1 (growth hormone 1): ISO from CTD PMID:8937196
- Ghr (growth hormone receptor): IEP PMID:12865352; IEP PMID:14638460
- Gsk3b (glycogen synthase kinase 3 beta): ISO from CTD PMID:18467435
- Gyg1 (glycogenin 1): ISO from ClinVar PMID:17576681
- Homer2 (homer scaffold protein 2): IEP PMID:23076792
- Hsf1 (heat shock transcription factor 1): treatment, IDA PMID:21983076
- Hsp90ab1 (heat shock protein 90 alpha family class B member 1): IEP PMID:21639837
- Igf1 (insulin-like growth factor 1): ISO from CTD PMID:18467435
- Ighmbp2 (immunoglobulin mu DNA binding protein 2): ISO from ClinVar PMID:28492532
- Ikbkb (inhibitor of nuclear factor kappa B kinase subunit beta): treatment, IMP PMID:18827022
- Kansl1 (KAT8 regulatory NSL complex subunit 1): ISO from ClinVar PMID:24056718
- Kcna1 (potassium voltage-gated channel subfamily A member 1): ISO from ClinVar PMID:26467025
- Kcnh2 (potassium voltage-gated channel subfamily H member 2): ISO from CTD PMID:16723379
- Kcnj11 (potassium inwardly-rectifying channel, subfamily J, member 11): ISO from ClinVar PMID:25741868
- Kif16b (kinesin family member 16B): ISO from ClinVar PMID:25741868
- Kif1a (kinesin family member 1A): ISO from ClinVar PMID:21820098
- Klhl40 (kelch-like family member 40): ISO from ClinVar PMID:23746549
- Kras (KRAS proto-oncogene, GTPase): IEP PMID:14638460
- Mfn2 (mitofusin 2): ISO from ClinVar PMID:18316077
- Mpz (myelin protein zero): ISO from ClinVar PMID:10214757
- Mstn (myostatin): IEP PMID:15738643; IEP PMID:15758361
- Msto1 (misato mitochondrial distribution and morphology regulator 1): ISO from ClinVar PMID:25741868
- Mt1a (metallothionein 1a): ISO from CTD PMID:24163136
- Mtmr4 (myotubularin related protein 4): IEP PMID:19125695
- Mtor (mechanistic target of rapamycin kinase): treatment, IMP PMID:19260063
- Myh7 (myosin heavy chain 7): ISO from ClinVar PMID:20474083
- Neb (nebulin): ISO from ClinVar PMID:24033266
- Nedd4 (NEDD4 E3 ubiquitin protein ligase): IEP PMID:19125695
- Nkx2-5 (NK2 homeobox 5): ISO from ClinVar PMID:25741868
- Nr3c1 (nuclear receptor subfamily 3, group C, member 1): IEP PMID:17622304
- Nus1 (NUS1 dehydrodolichyl diphosphate synthase subunit): ISO from ClinVar PMID:25741868
- Ocrl (OCRL, inositol polyphosphate-5-phosphatase): ISO from ClinVar PMID:25741868
- Opa1 (OPA1, mitochondrial dynamin like GTPase): ISO from ClinVar PMID:37091313
- Pmp22 (peripheral myelin protein 22): ISO from ClinVar PMID:37091313
- Polg (DNA polymerase gamma, catalytic subunit): ISO from ClinVar PMID:11431686
- Prkar1a (protein kinase cAMP-dependent type I regulatory subunit alpha): ISO from CTD PMID:29367455
- Psat1 (phosphoserine aminotransferase 1): ISO from ClinVar PMID:25741868
- Pygm (glycogen phosphorylase, muscle associated): ISO from ClinVar PMID:16199547
- Pyroxd1 (pyridine nucleotide-disulphide oxidoreductase domain 1): ISO from ClinVar PMID:25741868
- Relb (RELB proto-oncogene, NF-kB subunit): IDA PMID:11919155
- Rps6kb1 (ribosomal protein S6 kinase B1): IEP PMID:17885021
- Ryr1 (ryanodine receptor 1): ISO from ClinVar PMID:25658027
- Scn11a (sodium voltage-gated channel alpha subunit 11): ISO from ClinVar PMID:25741868
- Scn4a (sodium voltage-gated channel alpha subunit 4): ISO from ClinVar PMID:25741868
- Scyl1 (SCY1 like pseudokinase 1): ISO from ClinVar
- Serpine1 (serpin family E member 1): IEP PMID:19574431
- Sgca (sarcoglycan, alpha): IEP PMID:12107060
- Sh3tc2 (SH3 domain and tetratricopeptide repeats 2): ISO from ClinVar PMID:17576681
- Slc12a6 (solute carrier family 12, member 6): ISO from ClinVar PMID:25741868
- Smarcal1 (SNF2 related chromatin remodeling annealing helicase 1): ISO from ClinVar PMID:11799392
- Sod1 (superoxide dismutase 1): ISO from ClinVar PMID:11676987; ISO from CTD PMID:24163136
- Sqstm1 (sequestosome 1): ISO from ClinVar PMID:24042580
- Surf1 (SURF1, cytochrome c oxidase assembly factor): ISO from ClinVar PMID:17576681
- Syne1 (spectrin repeat containing nuclear envelope protein 1): ISO from ClinVar PMID:25741868
- Tardbp (TAR DNA binding protein): ISO from ClinVar PMID:18309045
- Tfg (trafficking from ER to golgi regulator): ISO from ClinVar PMID:22883144
- Tfrc (transferrin receptor): IEP PMID:18395385
- Tgif1 (TGFB-induced factor homeobox 1): IEP PMID:14718385
- Timm23 (translocase of inner mitochondrial membrane 23): IEP PMID:20943961
- Tll2 (tolloid-like 2): ISO from ClinVar PMID:25741868
- Tnf (tumor necrosis factor): ISO from CTD PMID:24534773
- Tomm20 (translocase of outer mitochondrial membrane 20): IEP PMID:20943961
- Trim63 (tripartite motif containing 63): IEP PMID:11679633; ISO from CTD PMID:21139329
- Trpv4 (transient receptor potential cation channel, subfamily V, member 4): ISO from ClinVar PMID:10463355
- Ttn (titin): ISO from ClinVar PMID:23396983
- Ttpa (alpha tocopherol transfer protein): ISO from CTD PMID:10896705
- Ube3a (ubiquitin protein ligase E3A): ISO from ClinVar PMID:25212744
- Ucp2 (uncoupling protein 2): ISO PMID:19462004
- Ucp3 (uncoupling protein 3): ISO PMID:19462004
- Wwtr1 (WW domain containing transcription regulator 1): ISO from CTD PMID:24550007

Further genes annotated to more specific terms (30):
Aifm1, Ak1, Ano5, Ar, Atp5f1a, Bax, Bcl2, Cav1, Cdkn1a, Cebpa, Cebpb, Csrp3, Dysf, Eif2b5, Eif2s1, Fis1, Foxo4, Gli2, Hfe, Il6, Lama4, Nfkbia, Pip5k1c, Ppargc1a, Shh,
Slc16a2, Supv3l1, Tnni3, Zbtb20, Zc4h2

Disease: muscular atrophy
Derangement in size and number of muscle fibers occurring with aging, reduction in blood supply, or following immobilization, prolonged weightlessness, malnutrition, and particularly in denervation.
Identifier: DOID:767
Synonyms: amyotrophia; muscle atrophies; Muscle Atrophy; muscle wasting; Muscular Atrophies; Neurogenic Muscular Atrophies
Parent terms: is a myopathy; is a Neuromuscular Manifestations; is a Atrophy
Child terms with annotated genes: Allan-Herndon-Dudley syndrome (1); lethal congenital contracture syndrome 3 (1); Wieacker-Wolff syndrome (1); Miyoshi muscular dystrophy (5); Thakker-Donnai Syndrome (2); Primrose Syndrome (2); Sarcopenia (22)
